Organism: Saccharomyces cerevisiae
Source: YeastEnrichr library GO Cellular Component 2018
Set type: genes annotated to a Gene Ontology cellular component

Genes (11):
- ECM2 (Pre-mRNA-splicing factor ECM2)
- MRN1 (Mrn1p)
- PRP22 (DEAH-box ATP-dependent RNA helicase PRP22)
- ISY1 (Isy1p)
- SYF1 (mRNA splicing protein SYF1)
- NAB6 (Nab6p)
- CWC2 (active spliceosome conformation promoter CWC2)
- SYF2 (Syf2p)
- CLF1 (Clf1p)
- PRP16 (DEAH-box RNA helicase PRP16)
- PRP45 (mRNA splicing protein PRP45)

Gene set: U2-type catalytic step 2 spliceosome (GO:0071007)
